short Meckel's cartilage
Mus musculus, Mouse Genome Informatics, Mammalian Phenotype annotations of single-gene genotypes

length reduction or truncation of the cartilage bar in the mandibular arch that forms a temporary supporting structure in the embryonic mandible and gives rise to middle ear bones and sphenomandibular and anterior malleolar ligaments

Identifier: MP:0013933
Synonyms: decreased mandibular cartilage length; decreased Meckel cartilage length; decreased Meckel's cartilage length; reduced mandibular cartilage length; reduced Meckel cartilage length; reduced Meckel's cartilage length
Parent terms: is a small Meckel's cartilage

Genes whose perturbation gives this phenotype (7):
- Psph (phosphoserine phosphatase): Psph<tm1a(EUCOMM)Hmgu>/Psph<tm1a(EUCOMM)Hmgu>
- Ror2 (receptor tyrosine kinase-like orphan receptor 2): Ror2<tm1Ymi>/Ror2<tm1Ymi> PMID:14745966
- Rspo2 (R-spondin 2): Rspo2<tm1Nuv>/Rspo2<tm1Nuv> PMID:21237142
- Dlx5 (distal-less homeobox 5): Dlx5<tm1Jlr>/Dlx5<tm1Jlr> PMID:10433912; Dlx5<tm1Levi>/Dlx5<tm1Levi> PMID:10433909
- Prdm16 (PR domain containing 16): Prdm16<csp1>/Prdm16<csp1> PMID:20007998
- Tmem107 (transmembrane protein 107): Tmem107<tm1Lex>/Tmem107<tm1Lex> PMID:28954202
- Dph1 (diphthamide biosynthesis 1): Dph1<tm2Bhr>/Dph1<tm2Bhr> PMID:24895408; Dph1<em1Swei>/Dph1<em2Swei> PMID:38671004
